Organism: Gallus gallus
Source: Gene Ontology annotations
Aspect: biological process
Evidence codes: IDA direct assay; IEA electronic annotation

Genes annotated directly (1):
- MT4 (metallothionein 4): involved in, IDA PMID:6208795; IEA

Genes annotated directly: involved in, IEA (12):
- AES (amino-terminal enhancer of split)
- IL1RL2 (interleukin 1 receptor like 2)
- IRAK2 (interleukin 1 receptor associated kinase 2)
- MT3 (metallothionein 3)
- MYD88 (MYD88 innate immune signal transduction adaptor)
- PRKCA (protein kinase C alpha)
- SMPD1 (sphingomyelin phosphodiesterase 1)
- SRC (SRC proto-oncogene, non-receptor tyrosine kinase)
- TAF9 (TATA-box binding protein associated factor 9)
- TNFRSF11A (TNF receptor superfamily member 11a)
- TRAF6 (TNF receptor associated factor 6)
- YTHDC2 (YTH domain containing 2)

Further genes annotated to more specific terms (28):
A0A8V0YXK2 IL1RAP HIF1A TANK NKX3-1 HYAL3 DAB2IP IRAK4 TNIP2 SFRP1 MAPK13 ADAMTS12 ANKRD1 PLCB1 TOLLIP EGR1 MAPK11 HAS2 CACTIN IL1R1 MYLK3 RPS6KA5 HYAL1 USP10 NR1D1
ADAMTS7 SOX9 HYAL2

GO term: response to interleukin-1
Any process that results in a change in state or activity of a cell or an organism (in terms of movement, secretion, enzyme production, gene expression, etc.) as a result of an interleukin-1 stimulus.
Identifier: GO:0070555
Synonyms: response to IL-1
Parent terms: is a response to cytokine
Child terms with annotated genes: cellular response to interleukin-1 (32)
